# calcium-activated potassium channel activity

Organism: Danio rerio
Source: Gene Ontology annotations
Aspect: molecular function
Evidence codes: IBA biological aspect of ancestor; IDA direct assay; IEA electronic annotation

Enables the transmembrane transfer of a potassium cation by a channel that opens when a calcium cation has been bound by the channel complex or one of its constituent parts.

Genes annotated directly (2):
- kcnma1a (potassium calcium-activated channel subfamily M alpha 1a): enables, IDA PMID:22139424
- pkd2l1 (polycystic kidney disease 2-like 1): enables, IBA

Genes annotated directly: enables, IEA (7):
- kcnmb3 (potassium calcium-activated channel subfamily M regulatory beta subunit 3)
- kcnn1a (potassium calcium-activated channel subfamily N member 1a)
- kcnn1b (potassium calcium-activated channel subfamily N member 1b)
- kcnn2 (potassium calcium-activated channel subfamily N member 2)
- kcnn3 (potassium calcium-activated channel subfamily N member 3)
- kcnn4 (potassium intermediate/small conductance calcium-activated channel, subfamily N, member 4)
- s100p (S100 calcium binding protein P)

Identifier: GO:0015269
Parent terms: is a calcium-activated cation channel activity; is a potassium channel activity
Child terms with annotated genes: small conductance calcium-activated potassium channel activity (5); intermediate conductance calcium-activated potassium channel activity (1); large conductance calcium-activated potassium channel activity (1)
